GO term: Gly-tRNA(Ala) deacylase activity
Species: Saccharomyces cerevisiae S288C
Database: Gene Ontology annotations
Description: Catalysis of the reaction: glycyl-tRNA(Ala) + H2O = tRNA(Ala) + glycine + H+.
Identifier: GO:0106026
Parent terms: is a aminoacyl-tRNA deacylase activity
Aspect: molecular function
Evidence codes: IEA electronic annotation; ISS sequence or structural similarity

Genes annotated directly (1):
- DTD1 (D-tyrosyl-tRNA(Tyr) deacylase): enables, ISS; IEA
